GO term: ATPase inhibitor activity
Species: Danio rerio
Database: Gene Ontology annotations
Description: Binds to and stops, prevents or reduces an ATP hydrolysis activity.
Identifier: GO:0042030
Synonyms: adenosinetriphosphatase inhibitor
Parent terms: is a molecular function inhibitor activity
Aspect: molecular function
Evidence codes: IBA biological aspect of ancestor; IEA electronic annotation; ISS sequence or structural similarity

Genes annotated directly (6):
- atp5if1b (ATP synthase inhibitory factor subunit 1b): enables, IEA; ISS; IBA
- pln1 (phospholamban 1): enables, IEA; IBA
- pln2 (phospholamban 2): enables, IEA
- fnip2 (folliculin interacting protein 2): enables, IBA
- atp5if1a (ATP synthase inhibitory factor subunit 1a): enables, IEA; ISS; IBA
- fnip1 (folliculin interacting protein 1): enables, IBA
